phosphopyruvate hydratase complex
Escherichia coli K-12, Gene Ontology annotations

A multimeric enzyme complex, usually a dimer or an octamer, that catalyzes the conversion of 2-phospho-D-glycerate to phosphoenolpyruvate and water.

Identifier: GO:0000015
Synonyms: enolase complex
Parent terms: is a catalytic complex; part of cytosol
Aspect: cellular component
Evidence codes: IBA biological aspect of ancestor; IDA direct assay; IEA electronic annotation

Genes annotated directly (1):
- eno (enolase): part of, IDA PMID:15236960; IEA; IBA
